GO term: plasma membrane to endosome transport
Species: Mus musculus
Database: Gene Ontology annotations
Description: Transport of a vesicle from the plasma membrane to the endosome.
Identifier: GO:0048227
Parent terms: is a vesicle-mediated transport
Child terms with annotated genes: neurotransmitter receptor transport, plasma membrane to endosome (1)
Aspect: biological process
Evidence codes: IBA biological aspect of ancestor; IEA electronic annotation; ISO sequence orthology; ISS sequence or structural similarity

Genes annotated directly (6):
- Aldh7a1 (aldehyde dehydrogenase family 7, member A1): involved in, ISO
- Commd1 (COMM domain containing 1): involved in, IBA; IEA; ISO
- Rab35 (RAB35, member RAS oncogene family): involved in, IEA; ISO
- Sort1 (sortilin 1): involved in, IEA; ISO
- Tbc1d21 (TBC1 domain family, member 21): involved in, IBA
- Usp6nl (USP6 N-terminal like): involved in, IBA; IEA; ISO

Genes annotated directly: involved in, ISS; IEA; ISO (4):
- Rab5a (RAB5A, member RAS oncogene family)
- Rab5b (RAB5B, member RAS oncogene family)
- Rab5c (RAB5C, member RAS oncogene family)
- Sgsm3 (small G protein signaling modulator 3)

Further genes annotated to more specific terms (1):
- Grin2a (glutamate receptor, ionotropic, NMDA2A (epsilon 1))
